Organism: Dictyostelium discoideum
Source: Gene Ontology annotations
Aspect: molecular function
Evidence codes: IBA biological aspect of ancestor; IDA direct assay

Genes annotated directly (5):
- atg18 (WD repeat domain phosphoinositide-interacting family protein): enables, IBA
- wdr45l (WD repeat domain phosphoinositide-interacting protein 3): enables, IBA
- pten (3-phosphatidylinositol 3-phosphatase): enables, IDA PMID:35186938
- DDB_G0277777 (hypothetical protein): enables, IDA PMID:35186938
- DDB_G0289833 (Phox domain-containing protein): enables, IDA PMID:37382666

GO term: phosphatidylinositol-3,5-bisphosphate binding
Binding to phosphatidylinositol-3,5-bisphosphate, a derivative of phosphatidylinositol in which the inositol ring is phosphorylated at the 3' and 5' positions.
Identifier: GO:0080025
Synonyms: PtdIns(3,5)P2 binding
Parent terms: is a phosphatidylinositol phosphate binding; is a phosphatidylinositol bisphosphate binding
